saliva secretion
Canis lupus familiaris, Gene Ontology annotations

The regulated release of saliva from the salivary glands. In man, the saliva is a turbid and slightly viscous fluid, generally of an alkaline reaction, and is secreted by the parotid, submaxillary, and sublingual glands. In the mouth the saliva is mixed with the secretion from the buccal glands. In man and many animals, saliva is an important digestive fluid on account of the presence of the peculiar enzyme, ptyalin.

Identifier: GO:0046541
Synonyms: salivation
Parent terms: is a body fluid secretion; is a digestive system process; is a secretion by tissue
Aspect: biological process
Evidence codes: IEA electronic annotation; ISA sequence alignment

Genes annotated directly (4):
- KCNMA1 (potassium calcium-activated channel subfamily M alpha 1): involved in, ISA PMID:8973172
- SLC4A9 (solute carrier family 4 member 9): involved in, IEA
- CHRM1 (cholinergic receptor muscarinic 1): involved in, IEA
- CHRM3 (cholinergic receptor muscarinic 3): involved in, IEA
